Organism: Mus musculus
Source: Gene Ontology annotations
Aspect: biological process
Evidence codes: IDA direct assay; IMP mutant phenotype

Genes annotated directly (2):
- Cd37 (CD37 antigen): acts upstream of or within, IMP PMID:10891477; IMP PMID:20709950
- Spns2 (SPNS lysolipid transporter 2, sphingosine-1-phosphate): acts upstream of or within, IMP PMID:22664872 | involved in, IDA PMID:34260944

Further genes annotated to more specific terms (52):
Gata6, Ppl, C3, Ptpn6, H2-DMa, Ccr7, Gimap3, Ppp2r3c, Mbl2, Evpl, Vsig4, Ivl, C4bp, Camp, Zp3r, Pgc, Cr2, Cfi, Cfp, Masp1, Lta, Trem2, Cd59a, Tnf, Cd46,
Cd59b, Zp3, Cfh, Hpx, Gimap5, Phb1, Il1b, Klk7, Cr1l, Serping1, Cd5l, Il17a, Foxj1, Il17f, Nod2, Cd55, Acod1, Ptprc, Fcgr2b, C1qbp, A2m, Cfhr4, Fcer2a, Cd55b, Susd4,
Clu, C6

GO term: regulation of humoral immune response
Any process that modulates the frequency, rate, or extent of a humoral immune response.
Identifier: GO:0002920
Parent terms: is a regulation of immune response
Regulates: regulates humoral immune response
Child terms with annotated genes: regulation of antimicrobial humoral response (12); negative regulation of humoral immune response (18); positive regulation of humoral immune response (24); regulation of humoral immune response mediated by circulating immunoglobulin (19); regulation of complement activation (27)
